# HP_BILATERAL_PTOSIS

Organism: Homo sapiens
Source: MSigDB 2026.2.Hs, Human Phenotype Ontology

Bilateral ptosis

Members (75):
- RRM2B (ribonucleotide reductase regulatory TP53 inducible subunit M2B)
- CLCN3 (Cl-/H+ antiporter 3)
- RAD21 (RAD21 cohesin complex component)
- COLQ (collagen like tail subunit of asymmetric acetylcholinesterase)
- KCNH1 (potassium voltage-gated channel subfamily H member 1)
- GUK1 (guanylate kinase 1)
- LRP12 (LDL receptor related protein 12)
- TBC1D24 (TBC1 domain family member 24)
- SCN4A (sodium voltage-gated channel alpha subunit 4)
- ISCU (iron-sulfur cluster assembly enzyme)
- GSN (gelsolin)
- SOS1 (SOS Ras/Rac guanine nucleotide exchange factor 1)
- NGLY1 (N-glycanase 1)
- KDM1A (lysine demethylase 1A)
- MAF (MAF bZIP transcription factor)
- PACS1 (phosphofurin acidic cluster sorting protein 1)
- DST (dystonin)
- DNM1L (dynamin 1L)
- LRRC7 (leucine rich repeat containing 7)
- ABCC8 (ATP binding cassette subfamily C member 8)
- INS (insulin)
- FLNA (filamin A)
- IDUA (alpha-L-iduronidase)
- PDZD8 (PDZ domain containing 8)
- NAA10 (N-alpha-acetyltransferase 10, NatA catalytic subunit)
- RYR1 (ryanodine receptor 1)
- SPECC1L (sperm antigen with calponin homology and coiled-coil domains 1 like)
- ACBD5 (acyl-CoA binding domain containing 5)
- KMT2D (lysine methyltransferase 2D)
- PIGA (phosphatidylinositol glycan anchor biosynthesis class A)
- POLRMT (RNA polymerase mitochondrial)
- TYMS (thymidylate synthetase)
- WT1 (WT1 transcription factor)
- PLEC (plectin)
- ODC1 (ornithine decarboxylase 1)
- NHEJ1 (non-homologous end joining factor 1)
- ATP6V1B2 (ATPase H+ transporting V1 subunit B2)
- PPP2R5C (protein phosphatase 2 regulatory subunit B'gamma)
- CRELD1 (CRELD disulfide isomerase 1)
- KDM6A (lysine demethylase 6A)
- PDX1 (pancreatic and duodenal homeobox 1)
- TWIST1 (twist family bHLH transcription factor 1)
- KCNJ11 (potassium inwardly rectifying channel subfamily J member 11)
- ATXN7L3 (ataxin 7 like 3)
- NOVA2 (NOVA alternative splicing regulator 2)
- NOTCH3 (notch receptor 3)
- ZNF407 (zinc finger protein 407)
- JPH1 (junctophilin 1)
- ADNP (activity dependent neuroprotector homeobox)
- AUTS2 (activator of transcription and developmental regulator AUTS2)
- IGF1 (insulin like growth factor 1)
- NARS2 (asparaginyl-tRNA synthetase 2, mitochondrial)
- CDC42BPB (CDC42 binding protein kinase beta)
- NRAS (NRAS proto-oncogene, GTPase)
- PHOX2A (paired like homeobox 2A)
- PAX6 (paired box 6)
- AEBP1 (AE binding protein 1)
- DBH (dopamine beta-hydroxylase)
- COL2A1 (collagen type II alpha 1 chain)
- GCK (glucokinase)
- STAC3 (SH3 and cysteine rich domain 3)
- RNASEH1 (ribonuclease H1)
- OPA1 (OPA1 mitochondrial dynamin like GTPase)
- TUBB3 (tubulin beta 3 class III)
- POLG (DNA polymerase gamma, catalytic subunit)
- TUBB2B (tubulin beta 2B class IIb)
- CHRNG (cholinergic receptor nicotinic gamma subunit)
- KIF21A (kinesin family member 21A)
- PAH (phenylalanine hydroxylase)
- DGUOK (deoxyguanosine kinase)
- LAMB2 (laminin subunit beta 2)
- COL13A1 (collagen type XIII alpha 1 chain)
- STAT3 (signal transducer and activator of transcription 3)
- CERT1 (ceramide transporter 1)
- TUBA1A (tubulin alpha 1a)

Exact source: HP:0001488
